Relations of Homo sapiens BRD10 in curated interaction databases, through Pathway Commons

BRD10 interacts with ATXN1 (IntAct/BioGRID/HPRD) [PMID 16713569]; CDC42 (BioGRID) [PMID 20936779]; CREB1 (IntAct/BioGRID) [PMID 20936779]; HRAS (BioGRID) [PMID 30639242]; KRT18 (IntAct/BioGRID) [PMID 30021884]; MYC (IntAct) [PMID 21150319]; RNF123 (BioGRID) [PMID 29676528]; UBTD1 (BioGRID) [PMID 24211586]; VIRMA (BioGRID) [PMID 29507755].